Organism: Homo sapiens
Source: singleCellBase
Tissue: Heart

Markers, PMID 31589297 (3):
- CD3D (CD3 delta subunit of T-cell receptor complex)
- IL7R (interleukin 7 receptor)
- LTB (lymphotoxin beta)

Cell type: Tc, Heart
Papers: Cell atlas of the foetal Human heart and implications for autoimmune-mediated congenital heart block
